Relations of Homo sapiens RBM8A in MSigDB transcription factor motif sets, through Pathway Commons

RBM8A has its expression controlled by FOXF2; FOXO4; SRY.